# Juvenile Paget disease

Organism: Homo sapiens
Source: Orphanet rare diseases and associated genes

Juvenile Paget disease is a very rare form of Paget disease of the bone characterized by a general increase in bone turnover with increased bone resorption and deposition, resulting in cortical and trabecular thickening, and clinically presenting as progressive skeletal deformities, growth impairment, fractures, vertebral collapse, skull enlargement and sensorineural hearing loss.

Associated genes (2):
- TNFRSF11A (TNF receptor superfamily member 11a): candidate gene tested, (not yet assessed) PMID:25063546
- TNFRSF11B (TNF receptor superfamily member 11b): disease-causing germline mutation(s), PMID:12124406

Identifier: ORPHA:2801
Parent terms: is a Primary bone dysplasia with increased bone density
